Organism: Rattus norvegicus
Source: miEAA, miRBase Cluster precursor

microRNAs (4):
- rno-mir-29a
- rno-mir-29b-1
- rno-mir-3556a
- rno-mir-3587

microRNA set: chr4 58343919 58344390
